# RP11-219B17.1

Organism: Homo sapiens
Source: miEAA, NPInter mature

microRNAs (2):
hsa-miR-876-5p hsa-miR-346
